Organism: Danio rerio
Source: Gene Ontology annotations
Aspect: biological process
Evidence codes: IBA biological aspect of ancestor; IEA electronic annotation; ISS sequence or structural similarity

Genes annotated directly (6):
- b4galt5 (beta-1,4-galactosyltransferase 5): involved in, ISS
- st3gal1l (ST3 beta-galactoside alpha-2,3-sialyltransferase 1, like): involved in, IEA
- st6galnac5a (ST6 (alpha-N-acetyl-neuraminyl-2,3-beta-galactosyl-1,3)-N-acetylgalactosaminide alpha-2,6-sialyltransferase 5a): involved in, IBA
- st3gal2 (ST3 beta-galactoside alpha-2,3-sialyltransferase 2): involved in, IEA
- st6galnac5b (ST6 (alpha-N-acetyl-neuraminyl-2,3-beta-galactosyl-1,3)-N-acetylgalactosaminide alpha-2,6-sialyltransferase 5b): involved in, IBA
- b4galnt1b (beta-1,4-N-acetyl-galactosaminyltransferase 1b): involved in, IBA

GO term: ganglioside biosynthetic process
The chemical reactions and pathways resulting in the formation of gangliosides that begins with the synthesis of a tetrasaccharide core Gal-beta-1,3-GalNAc-beta-1,4-Gal-beta-1,4-Glc-ceramide. This core can be further elongated with the sequential addition of various carbohydrate units including the addition of one or more sialic acid residues.
Identifier: GO:0001574
Synonyms: ganglio-series glycosphingolipid biosynthesis; ganglioside anabolism; ganglioside biosynthesis; ganglioside formation; ganglioside synthesis
Parent terms: is a ganglioside metabolic process; is a glycosphingolipid biosynthetic process; is a ceramide biosynthetic process
